Organism: Macaca mulatta
Source: Gene Ontology annotations
Aspect: cellular component
Evidence codes: IEA electronic annotation

Genes annotated directly (1):
- SART3 (spliceosome associated factor 3, U4/U6 recycling protein): colocalizes with, IEA

GO term: U6atac snRNP
A ribonucleoprotein complex that contains small nuclear RNA U6atac, the Lsm2-8 heptameric ring complex, as well as several proteins that are unique to the U6atac snRNP, most of which remain associated with the U6atac snRNA both while the U6atac snRNP is free or assembled into the U4atac/U6atac snRNP or into a series of spliceosomal complexes.
Identifier: GO:0005691
Synonyms: snRNP U6atac
Parent terms: is a spliceosomal snRNP complex
